Gene list: Inborn renal aminoaciduria
Species: Homo sapiens
Database: Enrichr library Rare Diseases AutoRIF Gene Lists
Set type: genes associated with a disease
Resource: https://amp.pharm.mssm.edu/geneshot/

Genes (119):
- ABCB6 (ATP binding cassette subfamily B member 6 (LAN blood group))
- ACE (angiotensin I converting enzyme)
- ACE2 (angiotensin converting enzyme 2)
- AFM (afamin)
- AGXT (alanine--glyoxylate aminotransferase)
- ALPI (alkaline phosphatase, intestinal)
- ANKAR (ankyrin and armadillo repeat containing)
- APRT (adenine phosphoribosyltransferase)
- AQP2 (aquaporin 2)
- ARC (activity regulated cytoskeleton associated protein)
- ASL (argininosuccinate lyase)
- ATF4 (activating transcription factor 4)
- ATP6V1B1 (ATPase H+ transporting V1 subunit B1)
- ATR (ATR checkpoint kinase)
- BAD (BCL2 associated agonist of cell death)
- BAX (BCL2 associated X, apoptosis regulator)
- BCR (BCR activator of RhoGEF and GTPase)
- BCS1L (BCS1 ubiquinol-cytochrome c reductase complex chaperone)
- BLM (BLM RecQ like helicase)
- BOLL (boule RNA binding protein)
- CAMKMT (calmodulin-lysine N-methyltransferase)
- CASP3 (caspase 3)
- CASP8 (caspase 8)
- CBS (cystathionine beta-synthase)
- CFTR (CF transmembrane conductance regulator)
- CLC (Charcot-Leyden crystal galectin)
- CLCN5 (Cl-/H+ antiporter 5)
- CLCNKB (chloride voltage-gated channel Kb)
- CLTRN (collectrin, amino acid transport regulator)
- COQ2 (coenzyme Q2, polyprenyltransferase)
- CPM (carboxypeptidase M)
- CTH (cystathionine gamma-lyase)
- CTNS (cystinosin, lysosomal cystine transporter)
- CYP24A1 (cytochrome P450 family 24 subfamily A member 1)
- CYP27B1 (cytochrome P450 family 27 subfamily B member 1)
- DAO (D-amino acid oxidase)
- DBP (D-box binding PAR bZIP transcription factor)
- DDX39A (DExD-box helicase 39A)
- EGFR (epidermal growth factor receptor)
- EIF2AK4 (eukaryotic translation initiation factor 2 alpha kinase 4)
- ENDOU (endonuclease, poly(U) specific)
- FAU (FAU ubiquitin like and ribosomal protein S30 fusion)
- FGF23 (fibroblast growth factor 23)
- FGF3 (fibroblast growth factor 3)
- G6PD (glucose-6-phosphate dehydrogenase)
- GPT (glutamic--pyruvic transaminase)
- GRHPR (glyoxylate and hydroxypyruvate reductase)
- HP (haptoglobin)
- HPRT1 (hypoxanthine phosphoribosyltransferase 1)
- HSP90AA1 (heat shock protein 90 alpha family class A member 1)
- INS (insulin)
- INSR (insulin receptor)
- ITCH (itchy E3 ubiquitin protein ligase)
- KIT (KIT proto-oncogene, receptor tyrosine kinase)
- LAT (linker for activation of T cells)
- LAT2 (linker for activation of T cells family member 2)
- LIF (LIF interleukin 6 family cytokine)
- LPA (lipoprotein(a))
- LRP2 (LDL receptor related protein 2)
- LUM (lumican)
- MAK (male germ cell associated kinase)
- MAL (mal, T cell differentiation protein (MAL blood group))
- MPG (N-methylpurine DNA glycosylase)
- MSC (musculin)
- MSX1 (msh homeobox 1)
- MTM1 (myotubularin 1)
- MTOR (mechanistic target of rapamycin kinase)
- MYC (MYC proto-oncogene, bHLH transcription factor)
- NUCLEOLIN (nucleolin multifunctional protein)
- OAT (ornithine aminotransferase)
- OCRL (OCRL inositol polyphosphate-5-phosphatase)
- PALM (paralemmin)
- PAX8 (paired box 8)
- PKD2 (polycystin 2, transient receptor potential cation channel)
- POLE (DNA polymerase epsilon, catalytic subunit)
- POMC (proopiomelanocortin)
- PPM1B (protein phosphatase, Mg2+/Mn2+ dependent 1B)
- PREP (prolyl endopeptidase)
- PREPL (prolyl endopeptidase like)
- PRKN (parkin RBR E3 ubiquitin protein ligase)
- PTH (parathyroid hormone)
- REN (renin)
- RYR1 (ryanodine receptor 1)
- RYR2 (ryanodine receptor 2)
- RYR3 (ryanodine receptor 3)
- SACS (sacsin molecular chaperone)
- SLC12A1 (solute carrier family 12 member 1)
- SLC1A1 (solute carrier family 1 member 1)
- SLC1A4 (solute carrier family 1 member 4)
- SLC1A5 (solute carrier family 1 member 5)
- SLC22A12 (solute carrier family 22 member 12)
- SLC31A1 (solute carrier family 31 member 1)
- SLC36A1 (solute carrier family 36 member 1)
- SLC37A1 (solute carrier family 37 member 1)
- SLC3A1 (solute carrier family 3 member 1)
- SLC3A2 (solute carrier family 3 member 2)
- SLC5A2 (solute carrier family 5 member 2)
- SLC6A19 (solute carrier family 6 member 19)
- SLC6A20 (solute carrier family 6 member 20)
- SLC6A5 (solute carrier family 6 member 5)
- SLC6A9 (solute carrier family 6 member 9)
- SLC7A1 (solute carrier family 7 member 1)
- SLC7A10 (solute carrier family 7 member 10)
- SLC7A13 (solute carrier family 7 member 13)
- SLC7A2 (solute carrier family 7 member 2)
- SLC7A5 (solute carrier family 7 member 5)
- SLC7A6 (solute carrier family 7 member 6)
- SLC7A7 (solute carrier family 7 member 7)
- SLC7A8 (solute carrier family 7 member 8)
- SLC7A9 (solute carrier family 7 member 9)
- SLC9A7 (solute carrier family 9 member A7)
- TANK (TRAF family member associated NFKB activator)
- TNN (tenascin N)
- TPM3 (tropomyosin 3)
- TYR (tyrosinase)
- UMOD (uromodulin)
- VDR (vitamin D receptor)
- VPS33B (VPS33B late endosome and lysosome associated)
- XDH (xanthine dehydrogenase)
